Organism: Homo sapiens
Source: Human Reference Atlas ASCT+B tables
Organ: bonemarrow pelvis

Gene markers (5):
CAMP, CEACAM8, LCN2, LTF, STOM

Protein markers (7):
CD24- CD11b- CD13+ CD15+ CD66b+ CD49d+ CD43+

Cell type: myelocyte, bonemarrow pelvis
Located in: Bone marrow
